# thrombospondin receptor activity

Organism: Mus musculus
Source: Gene Ontology annotations
Aspect: molecular function
Evidence codes: IBA biological aspect of ancestor; IEA electronic annotation; ISO sequence orthology

Combining with thrombospondin and transmitting the signal to initiate a change in cell activity.

Genes annotated directly (4):
- Sdc4 (syndecan 4): enables, IBA; IEA; ISO
- F2 (coagulation factor II): enables, IEA; ISO
- Cd47 (CD47 antigen (Rh-related antigen, integrin-associated signal transducer)): enables, IEA; IBA; ISO
- Cd36 (CD36 molecule): enables, ISO; IEA

Identifier: GO:0070053
Parent terms: is a signaling receptor activity
